Hypoplasia of the ear cartilage
Homo sapiens, Human Phenotype Ontology gene annotations

Identifier: HP:0100720
Synonyms: Underdeveloped ear cartilage
Parent terms: is a Aplasia/Hypoplasia of the external ear

Genes with this phenotype in their diseases (12):
- WDR4 (WDR4 tRNA N7-guanosine methyltransferase non-catalytic subunit): Galloway-Mowat syndrome (ORPHA:2065, very frequent)
- TPRKB (TP53RK binding protein): Galloway-Mowat syndrome (ORPHA:2065, very frequent)
- LAGE3 (L antigen family member 3): Galloway-Mowat syndrome (ORPHA:2065, very frequent)
- TP53RK (TP53 regulating kinase): Galloway-Mowat syndrome (ORPHA:2065, very frequent)
- WDR73 (WD repeat domain 73): Galloway-Mowat syndrome (ORPHA:2065, very frequent)
- GON7 (GON7 subunit of KEOPS complex): Galloway-Mowat syndrome (ORPHA:2065, very frequent)
- OSGEP (O-sialoglycoprotein endopeptidase): Galloway-Mowat syndrome (ORPHA:2065, very frequent)
- YRDC (yrdC N6-threonylcarbamoyltransferase domain containing): Galloway-Mowat syndrome (ORPHA:2065, very frequent)
- DDR2 (discoidin domain receptor tyrosine kinase 2): warburg-cinotti syndrome (OMIM:618175, 2/5)
- CD96 (CD96 molecule): C syndrome (ORPHA:1308, very frequent)
- NUP107 (nucleoporin 107): Galloway-Mowat syndrome (ORPHA:2065, very frequent)
- NUP133 (nucleoporin 133): Galloway-Mowat syndrome (ORPHA:2065, very frequent)
